# Clobazam

Organism: Homo sapiens
Source: DSigDB
Evidence: approved drug, PubChem bioassay activity

Targets (16):
- GABRA4 (gamma-aminobutyric acid type A receptor subunit alpha4)
- GABRB2 (gamma-aminobutyric acid type A receptor subunit beta2)
- GABRG3 (gamma-aminobutyric acid type A receptor subunit gamma3)
- GABRA3 (gamma-aminobutyric acid type A receptor subunit alpha3)
- GABRB1 (gamma-aminobutyric acid type A receptor subunit beta1)
- GABRG1 (gamma-aminobutyric acid type A receptor subunit gamma1)
- GABRA5 (gamma-aminobutyric acid type A receptor subunit alpha5)
- GABRA6 (gamma-aminobutyric acid type A receptor subunit alpha6)
- GABRG2 (gamma-aminobutyric acid type A receptor subunit gamma2)
- GABRP (gamma-aminobutyric acid type A receptor subunit pi)
- GABRA2 (gamma-aminobutyric acid type A receptor subunit alpha2)
- GABRA1 (gamma-aminobutyric acid type A receptor subunit alpha1)
- GABRD (gamma-aminobutyric acid type A receptor subunit delta)
- GABRQ (gamma-aminobutyric acid type A receptor subunit theta)
- GABRB3 (gamma-aminobutyric acid type A receptor subunit beta3)
- GABRE (gamma-aminobutyric acid type A receptor subunit epsilon)
